Curated Gene Ontology annotations of one organism
Evidence codes: ISS sequence or structural similarity

L-phenylalanine dehydrogenase (NAD+) activity (molecular function, GO:0050175)
- pdh (Phenylalanine dehydrogenase): enables, ISS

Organism: Sporosarcina ureae
